PID_HIF1_TFPATHWAY
Rattus norvegicus, MSigDB C2, Enrichment Map gene sets

Note: members projected from human orthologs

Genes (62):
Abcb1a, Abcg2, Adm, Akt1, Aldoa, Arnt, Bhlhe40, Bhlhe41, Bnip3, Ca9, Cited2, Cops5, Cp, Creb1, Crebbp, Cxcl12, Cxcr4, Edn1, Egln1, Egln3, Eno1, Epo, Ets1, Fech, Fos,
Furin, Gata2, Gck, Hdac7, Hif1a, Hk2, Hmox1, Hnf4a, Id2, Igfbp1, Itgb2, Jun, Lep, Mcl1, Ncoa1, Ncoa2, Ndrg1, Nos2, Npm1, Nt5e, Pfkfb3, Pfkl, Pgk1, Pgm1, Pkm,
Plin2, Rora, Serpine1, Slc2a1, Smad3, Smad4, Sp1, Tert, Tf, Tff3, Tfrc, Vegfa
